# GOT2

Organism: Homo sapiens
Source: Harmonizome dataset Pathway Commons Protein-Protein Interactions
Set type: interacting protein
Association: protein-protein associations from low-throughput or high-throughput protein-protein interaction data
Measurement: association by data aggregation

glutamic-oxaloacetic transaminase 2, mitochondrial. Glutamic-oxaloacetic transaminase is a pyridoxal phosphate-dependent enzyme which exists in cytoplasmic and inner-membrane mitochondrial forms, GOT1 and GOT2, respectively. GOT plays a role in amino acid metabolism and the urea and tricarboxylic acid cycles. The two enzymes are homodimeric and show close homology. Two transcript variants encoding different isoforms have been found for this gene. [provided by RefSeq, Oct 2013] (NCBI Entrez Gene Database, 2806)

Genes (85):
- AHNAK (AHNAK nucleoprotein)
- ANXA5 (annexin A5)
- APCS (amyloid P component, serum)
- ARF1 (ARF GTPase 1)
- ARF3 (ARF GTPase 3)
- ARF6 (ARF GTPase 6)
- ASS1 (argininosuccinate synthase 1)
- ATG5 (autophagy related 5)
- BCAR3 (BCAR3 adaptor protein, NSP family member)
- C11orf68 (chromosome 11 open reading frame 68)
- CALR (calreticulin)
- CANX (calnexin)
- CAPRIN1 (cell cycle associated protein 1)
- CCL21 (C-C motif chemokine ligand 21)
- CCNA1 (cyclin A1)
- CDK1 (cyclin dependent kinase 1)
- CDK2 (cyclin dependent kinase 2)
- CTNNBIP1 (catenin beta interacting protein 1)
- DDX39A (DExD-box helicase 39A)
- DDX39B (DExD-box helicase 39B)
- DDX5 (DEAD-box helicase 5)
- DHX15 (DEAH-box helicase 15)
- EIF1B (eukaryotic translation initiation factor 1B)
- EIF4A1 (eukaryotic translation initiation factor 4A1)
- EIF4A3 (eukaryotic translation initiation factor 4A3)
- EPB41 (erythrocyte membrane protein band 4.1)
- FASN (fatty acid synthase)
- FTSJ1 (FtsJ RNA 2'-O-methyltransferase 1)
- GAPDH (glyceraldehyde-3-phosphate dehydrogenase)
- GH1 (growth hormone 1)
- GLRX (glutaredoxin)
- GLUD1 (glutamate dehydrogenase 1)
- GPI (glucose-6-phosphate isomerase)
- HDAC5 (histone deacetylase 5)
- HLA-B (major histocompatibility complex, class I, B)
- HLA-C (major histocompatibility complex, class I, C)
- HNRNPA1 (heterogeneous nuclear ribonucleoprotein A1)
- HNRNPAB (heterogeneous nuclear ribonucleoprotein A/B)
- HNRNPR (heterogeneous nuclear ribonucleoprotein R)
- HNRNPU (heterogeneous nuclear ribonucleoprotein U)
- HSPA8 (heat shock protein family A (Hsp70) member 8)
- MCC (MCC regulator of Wnt signaling pathway)
- MDH2 (malate dehydrogenase 2)
- MDM2 (MDM2 proto-oncogene)
- MPG (N-methylpurine DNA glycosylase)
- NACA4P (NACA family member 4, pseudogene)
- NEDD8 (NEDD8 ubiquitin like modifier)
- NME1 (NME/NM23 nucleoside diphosphate kinase 1)
- P4HB (prolyl 4-hydroxylase subunit beta)
- PA2G4 (proliferation-associated 2G4)
- PABPC1 (poly(A) binding protein cytoplasmic 1)
- PACSIN3 (protein kinase C and casein kinase substrate in neurons 3)
- PAK2 (p21 (RAC1) activated kinase 2)
- PC (pyruvate carboxylase)
- PDIA3 (protein disulfide isomerase family A member 3)
- PDIA4 (protein disulfide isomerase family A member 4)
- PDIA6 (protein disulfide isomerase family A member 6)
- PFN1 (profilin 1)
- PGK1 (phosphoglycerate kinase 1)
- PHB1 (prohibitin 1)
- PHGDH (phosphoglycerate dehydrogenase)
- PKM (pyruvate kinase M1/2)
- PPIA (peptidylprolyl isomerase A)
- PPIB (peptidylprolyl isomerase B)
- PRKAB1 (protein kinase AMP-activated non-catalytic subunit beta 1)
- PSMD4 (proteasome 26S subunit ubiquitin receptor, non-ATPase 4)
- RACK1 (receptor for activated C kinase 1)
- RAN (RAN, member RAS oncogene family)
- RBMX (RNA binding motif protein X-linked)
- RCN1 (reticulocalbin 1)
- RUVBL2 (RuvB like AAA ATPase 2)
- SERBP1 (SERPINE1 mRNA binding protein 1)
- SRSF1 (serine and arginine rich splicing factor 1)
- SRSF6 (serine and arginine rich splicing factor 6)
- STRAP (serine/threonine kinase receptor associated protein)
- TAGLN2 (transgelin 2)
- TFRC (transferrin receptor)
- THOC7 (THO complex subunit 7)
- TKT (transketolase)
- TNIK (TRAF2 and NCK interacting kinase)
- TRAP1 (TNF receptor associated protein 1)
- UBA1 (ubiquitin like modifier activating enzyme 1)
- UBC (ubiquitin C)
- VDAC1 (voltage dependent anion channel 1)
- ZDHHC6 (zDHHC palmitoyltransferase 6)

Link: http://www.ncbi.nlm.nih.gov/gene/2806
